Organism: Homo sapiens
Source: Enrichr library Achilles fitness
Set type: genes whose shRNA knockdown changes the fitness of a cancer cell line more than in other lines
Resource: http://www.broadinstitute.org/achilles

Fitness increased (121):
AANAT, ABCC13, ACSM1, ADD1, AKNA, AKR7A2P1, APOBEC3G, ARHGDIG, BARHL1, BCL2L1, BCL7A, BMPR1A, CARS1, CCL26, CCND3, CD207, CHRD, CISH, CSK, CTDSP1, CUL9, CX3CL1, DLAT, DNAH5, DNAJC6,
DNASE1L2, DYRK1B, EAF2, ENO1, EPB41L1, EYS, FCGR1A, FOXL1, GABRA3, GCKR, GNAI2, GPR146, GPR19, GSS, GUCY1A2, GUK1, H4C13, H4C16, H4C5, HNF4G, HSD11B1L, HSD17B1, HSD17B11, HSPA8, IL1B,
INMT, KAT6A, KIF5A, KLK15, KLRB1, LOC647208, LRRFIP2, MBOAT7, MMP28, MORC3, OGFOD2, OIT3, OR1B1, OR2T12, OR6B3, PAX8, PCCA, PCDHGB3, PCLO, PCSK6, PDAP1, PDCD1, PDE9A, PDHA1, PGAM1,
PHACTR3, PKM, PLCB2, PLPPR1, PLPPR2, PLXNA4, PNPLA6, PON2, PPP1R3F, PPP2R3B, PPP3CA, PQBP1, PSMF1, RCN2, RNASE4, RNASEH2A, RNF149, RPP25, SGCB, SLC25A4, SLC30A8, SLC3A2, SLC6A20, SMARCA4, SOX14,
TAS2R45, TCF3, TDRD9, TFAP4, TIMP3, TIRAP, TMC7, TNFRSF14, TNP1, TPST2, TREML2, TRIM7, TSPO, TUFT1, TWIST1, U2AF1L4, UBC, UBL4A, WDR54, ZNF211, ZNRF2

Fitness decreased (246):
TNK2 RAN SARS1 DIO2 DDX52 DCTN1 PARP14 SRSF7 ERCC2 COG3 SSH3 RBM26 TOPBP1 EFEMP1 FBXW7 KRT17 PSAT1 UBE2L3 CRELD2 KCNJ2 XBP1 CCNK NUP205 SYT13 NUP98
ZNF737 CACNA2D4 RNF40 HNRNPL PSMD12 CPSF3 MDM4 PNPT1 NDUFV1 ATP5PD RPS25 ACAD9 YME1L1 EIF3J PSMC4 THBS1 GPS1 TAF8 ATP5PB EBNA1BP2 PSMD11 ATF4 OGDH PAFAH1B1 NPC2
FAU PSME1 POLR2C PRPF38A ZC3H18 NDUFA10 KISS1R ATP5F1A DLST OR51T1 SRSF3 TSC2 RBBP6 METAP2 POLR2B COPB2 RPS10 UBA3 RBM8A SLC4A8 SLC16A14 CCT5 UBE2I MED14 CWC22
CASP8AP2 NUTF2 TRIP12 PRPF38B USP7 NCBP2 GPN3 SRSF1 HCCS MAX TBL3 HMGN1 GPR174 HNRNPA3 ABCB7 POLR3B PSMA2 SON EIF2B5 ST8SIA2 POLR2A PSMB1 COPA MTHFD1 EIF6
PSMA4 HSD17B10 HNRNPK MTREX EXOSC8 UTP4 ITGAV NCAN NEDD8 COPS5 EIF5A DHX37 MCM2 URI1 SMC1A SRRT TMEM126B NDUFB10 IARS2 USP6 FCGR2C ATR PSMA7 NDUFA9 EIF5AL1
TOMM40 EIF4G1 RUVBL1 ATP6V1B2 MTCH2 UQCRQ PABPN1 GALE EIF2B3 RBBP4 PLXNB1 PIK3CA SBNO1 CENPA MRPL38 LSM6 NUP155 CKAP5 IK PPIE CYC1 POLR2G TRPS1 TOP2A UQCRC2
DHX30 AHCY VPS29 PCBP1 DARS1 CTR9 LOC731605 NDUFS7 PLS3 EIF2S2 ILF3 PRCC HSPD1 CHD1 LEO1 POLRMT SAFB U2SURP COX4I1 SRBD1 GPR143 PRP4K ADSL MYBBP1A TPO
YWHAQ PPP2R2A EIF4E PSMC5 DPP9 MED16 RBM25 LBP NIFK SLC10A4 NDUFB7 USP5 ANAPC5 TUBG1 WDR33 CSE1L DNAJA3 RAD17 PSMD2 GADD45G AGBL2 ATP5F1C RBMXL1 NDUFS1 RPAP1
RPS10-NUDT3 EIF4A1 SNRPC CDC5L ELL BRAF NUP54 IKZF2 KRTAP23-1 SNRPF RPS17 VCP SFXN1 COX11 PRPF3 DHX8 RBMX TRAPPC8 POLR1F SUPT6H GPR135 PI4KA ADI1 ATP5PO DDB1
FERMT1 EIF4A3 PRPF6 RPS12 FUS RPP40 KAT8 RNF130 ATP5MF-PTCD1 EEF1A1 SUPT16H BCLAF1 SLAMF1 SRSF2 GOT2 SSRP1 MKX LSM2 PI4KAP2 DDX27 ARID1B

Gene set: RKO-large intestine
